Organism: Homo sapiens
Source: Rat Genome Database disease ontology annotations
Evidence codes: IAGP association of genotype and phenotype

Genes annotated directly (1):
- NF1 (neurofibromin 1): IAGP from ClinVar PMID:12509763

Disease: diffuse astrocytoma, MYB- or MYBL1-altered
A diffuse astrocytoma that is a diffusely infiltrative astroglial neoplasm composed of monomorphic cells with genetic alterations in MYB or MYBL1.
Identifier: DOID:0081279
Parent terms: is a diffuse astrocytoma
